PMC2277216__F1
Homo sapiens, Harmonizome dataset PFOCR Pathway Figure Associations 2024

Plasmacytoid dendritic cells and type I IFN: 50 years of convergent history (Pathway Figure Optical Character Recognition, )

Study: PMC2277216
Link: https://pfocr.wikipathways.org/figures/PMC2277216__F1.html
Set type: pathway
Association: protein-pathway associations extracted from figures in published literature
Measurement: association by literature curation

Genes (8):
IRF8, IRF3, IRF7, TLR9, IRF5, MYD88, TLR7, IRAK4
